ZNF789 (zinc finger protein 789)
Homo sapiens, ChEA3 tissue library, colon

Content: genes co-expressed with the factor in samples of this tissue

Co-expressed genes (300):
KHDC4, ALG13, RP11-644F5.10, ZNF875, ZMYM6, RNPC3, NR2C1, TTC14, LINS1, CCNT2, ZBED5, ENTPD5, AP3S2, POLR2J3, ZNF321P, AKR7L, PRKAB1, TRMT2B, HSBP1L1, YBX2, NXPE1, SFXN5, TBCK, TTLL6, RABL2A,
ZNF600, ECHDC2, ABHD11, HOXA3, ANO7, NDUFA10, MPI, NGEF, SPRYD4, ANKMY1, HNF1B, GRHL2, LSM8, KLF5, PROM1, BCL2L14, ZNF577, TMC4, POU2AF3, PHC3, ZNF814, SUPT7L, ZNF226, TTC17, ZSWIM1,
TSPAN31, OSBPL2, RBM39, MFSD8, OARD1, ARL17B, SH2D6, ENOSF1, MPLKIP, C17orf75, CKMT1B, NIPAL1, DNAI4, DHX35, TAMM41, NXPE4, NSRP1, COPS5, NEK3, CPT2, HP1BP3, NSUN7, NGLY1, MORN1, NHERF4,
IFT74, ZNF736, ANKS4B, STPG1, NVL, COG1, CMC1, HYKK, PCBD2, CDKAL1, MANSC1, PRORSD1P, SIDT1, DOP1A, FHIP1B, TRIM3, MOGAT3, ZNF682, MGST1, FYRD1, UEVLD, GPR35, NUDT16L2P, ZNF326, PEX26,
FAM177A1, ACSF3, RASEF, OGG1, CA12, AK9, METTL15, ZNF141, SIRT7, GOLGA2P5, MTARC1, TUBGCP5, RP11-849H4.2, IFT172, RSBN1L, TENT2, PIBF1, TMEM138, GPR160, ACAD10, RDH13, DHRS11, RPS27L, WASH3P, ZSWIM7,
FERRY3, ZNG1F, MRE11, MTRF1, HINFP, PIGL, ACOT8, NHSL1, CDH8, MTHFD2L, NDUFB1, MRRF, ALDH2, B4GALNT2, PSME3IP1, AKAP7, PIP5K1B, DQX1, SYAP1, RDH5, ZNF396, SMIM19, EFCAB11, TMLHE, DGLUCY,
CBLC, RECQL5, ARPIN, CAPN13, ZNF586, MTG1, LIPT1, SLC38A6, TSLIG1, MTERF1, FUT6, ST7L, AIFM3, ZNF767P, ZNF44, NDUFV3, RAD51B, CNOT2, CASZ1, SAR1B, RABL2B, SPIDR, OTUD7A, TMEM170A, SDHAF4,
PHYKPL, METTL2B, MMACHC, STAM2, IP6K2, ALDH6A1, CCDC7, LUC7L, GSS, ATP23, UBA5, HAUS3, ADH1C, CALML4, CLN3, INTS6L, ZNF785, FMO5, TDRD7, CYP3A5, HEMK2, ATP6V0A1, CLCN2, ZNF195, SNX5,
TRIM38, MRPS33, PEX13, ZNF841, SUOX, COQ4, DAPK2, RP11-488L18.4, MROH1, N4BP2L2, WDR27, GPATCH2L, SIRT5, ABCC10, SMYD4, SNAPC3, SLC23A3, ZNF507, NDUFB5, TRAPPC14, AC141586.5, PRR15L, MTMR11, SPMIP4, C6orf136,
KATNIP, UPF3A, ZFP64, ZNF606, ZNF320, KDM4C, SYNRG, DTX2, SULT1B1, COA5, USP30, ETFB, GANC, COX11, CAMTA1, LRRC19, AP5S1, DIP2C-AS1, FSAF1, TMEM143, ATAD2B, RP11-255H23.2, CRYZL1, CLHC1, ATP5PF,
CEBPZOS, ABHD18, NR1H3, TRIP4, STAMBPL1, SLC17A4, STARD5, RCOR3, ZCCHC10, MKRN1, NOSTRIN, SSH3, TMEM134, ANKRD49, SEMA6A, C1orf210, EPC1, EPS8L3, SETD4, COX6C, SPIB, PLPP6, WDFY2, CTPS2, ACBD4,
CNST, SGK2, RPL32P3, TIA1, IFT20, CCDC159, CCL15-CCL14, TMEM168, BBS1, RFFL, CACNA2D4, CAAP1, TAOK3, SAMD12, NR3C2, C9orf152, GALT, DCUN1D1, TRIM52, PKN2, TTC38, SQOR, ACADM, ZRANB2, SMAP1
